Gene list: SK-PN-DW
Species: Homo sapiens
Database: Harmonizome dataset COSMIC Cell Line Gene Mutation Profiles
Description: disease: retroperitoneal; malignant; primitive neuroectodermal tumor (Cell Line Ontology, CLO_0009064)
Set type: cell line
Association: gene-cell line associations by mutation of gene in cell line
Measurement: gene mutation by data aggregation

Genes (332):
ADAMTS5, OPN1MW2, TTC39B, LRP2, FLG2, LRP1, POC5, ALDOC, EPHA10, FUS, TAS2R50, ZNF214, CRHBP, GALNT16, SLC2A10, HLA-C, UBA6, CFAP57, SLC12A6, CER1, ZNF837, FCHSD2, HSPA4, SLC27A1, CTNNAL1,
SHANK3, AHI1, RABGGTA, TJP1, PFN3, PCNX2, TRIP11, CLNK, TTC16, WDR6, SPATA16, MDH2, ZNF747, OR2T10, SERPINA2, SLC35G2, USP47, DEF8, PZP, BAZ2B, IK, PDCD11, TRPM2, OR4C16, HELB,
TRIM21, ZNF679, PRG4, ZNF572, OTOF, FLG, AXL, GJB3, LENG9, POR, TRRAP, GYG1, IMPG1, CRCP, RAD54B, OR2H1, KIF4A, ZNF788P, CCR6, TNFRSF11B, GPATCH3, NPHP3, NWD1, RLF, MRRFP1,
UBC, TJP2, RB1, COL15A1, CDCA7, WHRN, MYO1H, B4GALT7, SLC22A16, FNIP1, PLXNC1, DNM3, CTNNB1, NAMPTP1, EFNB2, TREML4, ADAMTS10, TP53, SRSF7, PKHD1L1, VPS8, ARHGAP21, NCKAP5, RAB32, ZNF367,
OR5W2, SCN9A, PGBD4, STK39, SLF1, RBMXL3, ITGA2, POLR3E, CDC23, TLR6, GLIS3, TMPRSS15, COL28A1, NUDT2, ABCC12, NAV3, WNT8B, CREBBP, FAM135B, IL21R, LOXL2, ZNF417, PPP1R7, ITIH4, CAPN15,
DNAH3, TPR, NBPF10, HJURP, ARHGEF1, SNRNP200, TDRD9, SMG9, SLC38A10, COL20A1, FXYD7, SOX8, THOC1, RYK, PMPCB, TUBB7P, ABCC9, DYNC1LI1, MAML1, CHD1L, RASGRF1, CSMD1, KNDC1, ERC1, CDH5,
ELFN1, LRP6, ZNF510, VGF, SLIT2, PLEC, CENPE, ELN, DHX37, ZNF665, CTC1, GLOD4, PCDHB11, ADAMTS13, RPE65, MYLK2, LAMB4, ERMP1, DTNBP1, KIF18B, KRT17P1, CRBN, DYNC1I1, EEA1, RBM28,
INSR, PTPRZ1, NWD2, SLC4A4, OR10G6, SLC38A2, ADGRB3, MEGF8, CEP128, CLU, UCP1, BCHE, SLC12A8, SLCO2A1, PMEL, ANGPTL6, USP36, MROH2A, FAM131B, POM121, MYO9A, STARD9, TRIM27, CAPS2, PSG6,
EPB41L4A, KATNB1, KIF27, KRT32, SYNE2, SLC25A17, SEL1L, PKP2, SVIL, GDE1, FOXD4L1, PTPRO, ADAMTS20, OR52K1, BMP6, EEF1G, FBF1, SAFB, ADGRD2, EXOSC1, KCNK5, SMARCC2, BCAN, MUC5AC, CETP,
MARK4, SNTG2, RHPN2, TSKS, NUP62CL, SDCBP2, SNAPC3, AQP5, COQ5, PAPLN, CLEC16A, ESR1, TTF1, SVEP1, GON4L, ABCA12, KCNJ10, RORB, NEUROD1, UXS1, GAMT, SYNE1, ZNF418, STAM2, UBR3,
LIMS1, ZNF281, DDX12P, SRSF12, IPO4, RINL, NINJ2, GSAP, USP3, TGM7, SPTA1, GRAMD1C, CYP4F8, CYP2F1, FANCM, ZNF91, CRYGC, GOLGA3, MFAP3L, ZNF423, COL11A2, GRM1, SLC39A12, PCDHA13, THNSL2,
OR5AP2, BCR, HAS2, SCN10A, JAK2, DIP2A, NT5C1A, CCDC80, CCDC136, UBQLNL, AXDND1, DNAAF2, OCIAD1, ZNG1C, CACNA1B, SLC29A1, TMEM131, GPRC6A, GPR45, GBA1LP, FMNL2, SUPT3H, TRIM35, ATP8B3, KHK,
FAT1, ALG1, PKD1, ARHGEF6, BEND3, DLL4, MYO7A, HOXB8, DNAH1, PRMT1, TLR4, HMCN1, GUCY1B1, PRDM9, MUC5B, OTOG, AFF2, MYO9B, DLC1, NOL6, GOLGA8F, DYNLT3, ASB10, PTX4, PHRF1,
UBR2, ANO10, SAMD1, ARHGEF26, NUP210L, TMPRSS11B, MUC4
